Transcription factor: BRIP1 (BRCA1 interacting DNA helicase 1) (part 2 of 2)
Species: Homo sapiens
Database: TFLink, small- and large-scale evidence

Targets, continued:
FECH, ZNF329, ERCC6L2, MAP3K3, LTO1, NAPA, METTL21A, PSMC4, MFSD1, LRRN1, RNF149, DYRK2, LRBA, MAD2L1BP, ACOX1, CXCL5, CBR3, ARF6, HLX, PCGF5, NUDT2, MPIG6B, SLC25A15, CFAP418, AXIN1,
RIMS2, UBE4B, NFX1, HERPUD1, POLE3, TRIM8, OSBPL3, NOL8, NOXA1, NCKAP1, MYCN, USP3, C20orf202, SNX27, PDCD7, KEAP1, DOC2B, SALL1, NRF1, ERLIN2, MEX3B, YIF1A, TTL, CCNE1, EPB41,
LZTR1, AP5B1, MCM10, UBE2M, USH1G, C6orf120, SATL1, ARID2, LPCAT4, BMP3, CHMP2B, PUDP, INPP5E, NSMAF, ELF2, RBM43, CARMIL2, MKS1, LSM14A, ACVR2B, NDRG2, FKBP14, CALM2, MITF, SPTSSA,
ZDHHC20, PARD6B, CFAP20DC, ZNF511-PRAP1, SCD, MRPL57, MGST1, ABHD10, DMGDH, ZSWIM6, PTRH1, ATF7IP2, PTCH2, CRIPT, PKIB, ATP9A, PRPF19, GNA11, FNIP2, PDIA5, RAB10, INTS15, LRIG3, PJVK, ABCC8,
RPL22, PSMA7, SIGLECL1, BRD3, B4GALT6, MBLAC2, UBE2G2, STK4, C14orf39, GALE, CPEB4, ASAP2, PRPF8, SYDE2, EEIG1, UBE2N, IFT74, MKI67, TXNL4A, TAAR9, H2AC6, TM9SF4, MNS1, NUSAP1, HOOK3,
TBC1D1, PIP5K1B, FYN, RRAGD, STAT1, WDR31, AREG, VPS54, CREG2, CYP7B1, LRRC61, PIAS4, DFFB, DNAJC11, TRAF3, ARID4A, ZBTB7B, CYC1, PXK, KATNAL1, FNDC8, TLCD3B, CAGE1, WDR1, WDR55,
CEP192, LRTOMT, KIF7, CEMIP, ALDH5A1, CEBPZ, TENT4A, ELL3, MED31, POFUT2, RUSC2, RPA2, CNOT2, CCNT1, MAFG, USP2, GGH, GTF3C6, RBM38, PTPN18, PLAG1, HSPE1, G3BP1, LTBP1, ZNF324,
CAPN10, METTL3, NECAB2, UPF2, CSNK1G1, SCRN2, ZNF649, MAB21L3, POGK, UBQLN1, KDELR2, THOC1, MINDY2, CDC42BPB, PAQR5, SEC24C, SNX17, NOXO1, MRPS2, ACBD6, RPP25L, CDK5RAP2, FAM124B, PXMP4, SLC29A2,
CCDC186, JUN, SAFB, MMACHC, PIF1, MRPS7, GRK6, DMAP1, EBI3, TMEM41A, PRDM14, FNDC3B, ARL10, TMSB10, USP15, PRADC1, FIMP1, MAST4, U2AF2, DAXX, HROB, TIMM10B, CAPS2, MAN2B2, DHX8,
STC2, RTL5, TPGS2, CIAO2A, ETFA, POU4F1, ADM, OGDHL, TBP, TTC21A, ZNF516, STARD5, RGL1, PRP4K, CACNA1H, C17orf113, TMED3, DENND6B, EIF5A2, ZNF594, UBC, RAP2A, NUDT18, RGS7, CNOT10,
CASZ1, MOB3C, FAM76A, ARHGAP33, RAB39B, POLR1G, CAMK2N2, TMEM44, FAAP20, SLC35A4, ANAPC2, DLX5, HES5, SPIRE2, SERHL2, EIF5B, SLC22A5, ODR4, RAB18, DNAH11, CRTC1, YIF1B, TMEM263, RABEPK, ATG4B,
ANAPC16, PCNA, ISX, APBA3, YTHDF2, TRA2B, RTN4, FEM1A, ARL3, SPATA2L, PTCD1, NKX2-2, MILR1, KCNK1, MEGF10, PROKR2, ABCA5, ECHDC1, FTL, RIC1, BARX2, DRAXIN, RNF151, PSEN1, ALG3,
ANKRD10, SEMA3F, PREX1, CDC42EP2, C8orf34, SCML2, ENO1, IFTAP, ADCK1, DYNC1H1, MALT1, FSTL1, AHCY, ARL16, PITPNC1, GPX3, ZBTB4, ERMP1, YIPF7, WEE1, ZDHHC23, NQO1, SCCPDH, ZHX2, CUL5,
OSBPL1A, STRBP, DNAJC13, SYNE4, USF1, SHISA5, ILF2, UBE3C, ZFPM2, AHSA1, SLCO4A1, MAML3, ANKDD1A, OSER1, FNBP1, ZBED5, ZG16B, EIF4ENIF1, EIF6, GABRR3, NPTX1, NDUFA6, HNRNPA3, ANKRD28, C17orf100,
KRTAP10-4, GLYR1, CSNK1G2, ADAMTS10, CXXC4, STX16-NPEPL1, RNF112, SNX19, PDS5B, TRAPPC5, CKAP2L, VAV2, CDCA3, SS18, CCR3, CT62, NRP1, CHMP3, BLOC1S4, NXT1, PCOLCE2, WRNIP1, CFAP20, FCRLA, LNX2,
IGF1R, SLC25A1, GEMIN7, LRRC71, NCOA4, KLHL36, ZNF891, ZBTB37, MADCAM1, FEN1, GPRIN2, BHLHE40, EZH2, FBXO38, BCKDK, POLR2L, CCDC137, SH3BP1, ABCA3, NKD2, CDC25B, ANKRD52, TMEM106C, MRPS21, STAP2,
MAN1B1, CDCA5, DYNC1I2, ORC5, COA5, HIC1, DSCC1, EIF1B, GPR157, LYSMD4, HEXD, HPS5, PI3, ZNF571, CBR4, FAM168B, CTDP1, API5, PCSK7, PLEKHH3, BATF3, PRSS8, TSPAN10, PSMG1, SNF8,
TRBJ2-1, TDP2, ZNF620, TMEM131, EXOC2, HIKESHI, ANP32B, PRSS27, EFEMP2, PFN1, OTUD1, MORN4, SYT14, CLCN6, ATP11A, SEC22B, FBXL14, PPP3CC, GPAT4, RIMKLA, HSBP1L1, SH3KBP1, CDC37, CCDC124, TLX3,
KRABD3, RRM2B, AGAP3, PABIR1, SCGB2B2, PHF12, ZSWIM4, MBD6, BCL2, PROSER3, INSR, TEX38, MKLN1, LRP12, BCAP31, STAG1, AGRN, MISP3, MDH1, ZNF84, LPXN, PYY, PAIP2B, AGO1, RNF126,
CDHR2, TMEM87A, SLC7A6, OGG1, TIFA, STX10, SOCS3, LARS1, KCNQ4, ZBTB26, OIP5, WDR54, INAFM1, PTCHD4, TEX13C, CENPU, ENPP1, RGCC, SLC6A17, STK40, NUP85, CDCA2, FOXE1, CWC25, NICOL1,
HEMK1, DEDD, CORO2A, CFAP298, MT2A, KIFC1, PPP1R15B, USP25, PDCD5, DEK, PSMD1, TBC1D9, LASP1, QSER1, INTS5, ABLIM2, VASN, NUDT8, DYNC1I1, TTC31, UTP3, FAM120AOS, KCNB1, CCDC126, CDCA4,
PRPF38A, XTBD1, CYCS, ANKRD40, PIP4K2B, TTLL8, EIF2B2, ANGPTL4, BRF2, SHC2, EXD3, ARMC5, DDX50, CKLF, MYH11, NMT1, WSB1, CLTCL1, ARHGEF11, CCDC117, MPND, NFU1, IPO4, SNAP25, FGF9,
XKR9, PCM1, SCD5, CADM1, CHRNA4, MET, RPL18A, FBH1, THBD, PCBP2, NUGGC, PDZD2, PRKD3, BMP6, N4BP2L1, TIGD1, ESRP1, ACP1, VSIR, KMT2D, EMC4, RAP1B, RABGGTB, GNA14, CRIP3,
IRS1, ZNF224, RBPMS2, UBE2Q1, INPPL1, SRF, HNRNPUL1, ANKRD37, ZNF564, FAM149B1, LIMA1, NUDT5, PFN3, ANAPC4, AMDHD2, CEP104, GAREM2, PGPEP1, NBAS, ZNF585A, CD2AP, PGS1, COPG2, ACVR1B, REV1,
ARHGAP19, SLC13A5, GRK5, PAX9, ZNF33A, ZC3H11D, NFATC2IP, ZNF256, LTBP2, MSANTD2, PEX5, FAM168A, INPP5A, ST8SIA6, DNASE2B, CDC16, TSNAXIP1, POM121L2, EIF2D, TANC1, WIF1, MAP4K3, RAP2B, GDAP1, HSPA9,
CAPRIN2, IL23A, MAT2A, CHERP, HSPA14, GLI4, SRSF2, F8, PHTF2, CBR1, WDR90, PXMP2, MTERF3, SLK, NCAM2, RWDD3, DEF6, ZNF567, SPCS3, NFKB2, ANKRD16, ATP1A3, NUDT6, ZNF790, RRM2,
LAMA3, DEPDC7, DGCR8, TPRA1, ALAD, CLPB, CEP83, CAPRIN1, UBE2E1, CRTC2, NFYA, BRD2, TTLL11, MKNK1, ADNP, ANG, APAF1, PLPP1, TMEM170B, SDHAF4, ZKSCAN2, F13A1, LRRC27, MRPL28, TDP1,
ZNF33B, NTPCR, TMCC2, ZNF746, CD302, IMPA2, FUBP1, DNAH2, PRRT4, MSX2, WIPF1, C2CD3, NR1D1, FOXP2, GLCE, PRDM13, TJP2, SEC31B, NINJ1, POLN, GRAMD1B, ZFP69B, EMC1, OSR2, SENP3-EIF4A1,
RSU1, CCDC97, HDIP1, BCAT2, THOC6, PLCXD1, GFUS, CADPS2, TREX1, ANTXR1, GFPT2, SRP9, SAMD11, PHB2, TRIM58, GALNT17, RMND1, CCDC110, EML3, REV3L, TLCD2, ATAD3A, SLC25A10, PBK, TMEM41B,
COA6, SPTA1, TOR1A, RFFL, TTC38, TIGD2, LPIN1, C3orf86P, BAX, HUNK, NTAN1, KLHL35, CNST, TESK1, AHSA2P, TMEM208, GDE1, RAD52, USP42, BCAM, NHEJ1, SIX6, RPAP2, PEMT, PRPSAP1,
F2RL2, AXDND1, CELSR1, SLC25A27, TBL1X, INTS4, GMCL1, PPP2R5C, SLC4A7, NHERF1, CFAP97D1, CGREF1, CTSD, GFY, PSMB6, KDELR1, ZSCAN29, CDH24, TMEM38B, PIGX, KLHL27, ITGA6, STON2, CALM1, TMEM255B,
FBXL15, TBX18, UBA52, ZNF555, DRAM2, RNF111, LOC402624, ANKRD13C, PPFIA3, ALDH18A1, CNKSR1, IDI1, KHDRBS1, KANTR, FYTTD1, VPS13A, LY75, TYMP, MTFP1, TBCC, GAST, YBX1, SMPD2, C8G, COPZ1,
CNDP2, TMEM272, WRAP53, IGFBP3, UCP2, KRT8, FAHD2A, USP39, CEP85, CHST10, MTRFR, PALD1, SAMD3, STRADA, SERAC1, HMCN2, RNF146, DOT1L, TCP11L2, SENP3, POLA1, LRRC14, MTX1, SMURF1, PPARGC1B,
HSPG2, CTNNBIP1, B4GALT5, PEX10, DUSP2, RAD54L, SETBP1, RNGTT, FZD5, VWA5B2, ZNF41, CGGBP1, PHF13, KLF16, PRRG2, POMP, SUPV3L1, ABTB2, C10orf53, TRIM69, SOX1, TZMP1, LRRC57, SUDS3, MMRN2,
MON2, PSAP, STIM2, ELOF1, MOB3A, MMP1, ADGRB3, FAM133B, GAD2, SDC3, SYCE2, ZNF829, RPAP3, TFB2M, SCIN, S100A6, STRN, SMIM12, RPS17, HIPK2, ELL, MGAT4B, YME1L1, CHURC1, ZBTB12,
SH3GL3, IFT56, TPMT, ATP6V0C, FGD1, STXBP4, AFF1, IDE, MACROD1, MAP3K5, NELFB, RMC1, LINC03042, VDAC1, MTA3, SMG7, DOCK10, IL18RAP, REEP5, SMAD2, TNIK, PTP4A2, IPPK, UQCC2, VASH2,
PAOX, ZKSCAN7, KCNJ11, CCDC69, JUNB, GPR137B, PCYT2, KIAA0319, KIAA0513, UTP25, MGAT4A, GPN2, BICD1, NOM1, YAE1, EIF4A3, SPINDOC, PNKD, ACTN1, CRTAC1, ZNF763, FDPS, ALKAL2, BMP2, CDA,
FBXW7, TAS2R14, RNF215, CPPED1, MTIF3, BRMS1, RASGRP2, SKI, MRC2, LCN12, PSMG4, DCC, CCDC134, ANKRD33B, PCYOX1L, SIX5, CACNG8, CLTC, POLR1E, GH2, ZNF180, RASD2, IBA57, SAP30BP, ENY2,
CSK, MAP4K2, PRAG1, CEMP1, KLHL7, S100A11, C18orf32, FOXO1, HSDL1, OTULIN, ZNF655, SLC26A4, ZC3HAV1L, MTR, APLF, NME2, PGGHG, FKBP1A, WHRN, NSD3, NDFIP2, DAZAP1, MAST1, MARCHF4, DCP1B,
RDH10, CDKN2AIP, ISOC1, SDHB, PDXK, CLCF1, RAPGEF6, ZNF696, SLC25A30, HERC1, SCRIB, CPXM2, SDE2, RPL7L1, JADE2, SLC2A4, YIPF2, FUZ, KCNK13, EPHB4, CNOT1, ADORA2B, ANKS1B, GCKR, POC1A,
PNPLA7, PGP, BLVRB, RAP1GDS1, TCF3, MRPS27, PAPPA, FAM111A, CHAF1A, GPSM3, ZNF345, HNRNPUL2-BSCL2, ZFHX2, HOXD8, DERL2, MSH5, NDUFB6, DOLPP1, GTF2IRD1, UPK3B, MYO9B, HMGN1, PUS7L, ESPN, SRRT,
MCM5, VWA7, SLC25A28, SAC3D1, ADCYAP1R1, HSCB, PXDC1, DLL3, CUX1, C3AR1, ZNF593, CDK6, BCL2L1, RFX3, LBHD2, AK7, TEX56P, HSD17B14, FOXA1, ZAR1L, SAT1, GPR146, BAP18, ZNF335, ZBTB8A,
PPT2, TACO1, PACS1, TTLL6, LRRC8B, PALM2AKAP2, MCRIP1, C3orf70, SF3A2, MOGAT3, FLVCR1, EIF2A, FBXO6, CCDC8, ZNF569, EGR4, TSEN34, CELF6, HYKK, GPR156, CAAP1, GDF7, FASTK, SUGT1, LCTL,
NENF, SDCCAG8, TBC1D17, TRBJ2-2, SPTBN4, COL27A1, ALG6, UNC79, ITPRID2, GULP1, MED25, LURAP1, ANKLE2, CCSAP, UGCG, CREBRF, HACL2, TMCO6, CLPX, BARHL1, MDGA1, IER3, WWC3, CPEB2, RPH3AL,
GFPT1, BLCAP, PADI4, MIA3, PAK5, TSEN54, FKBP7, TMEM266, GGN, IZUMO4, MRPS34, SCO2, TRPC4AP, TUBGCP3, OSBPL11, TSTD2, SLC6A19, ZDHHC21, TMEM221, RNF157, SDK1, RPL3L, TRAFD1, USP38, LIN7B,
MTSS1, ZDBF2, B4GALT1, MRPL11, SLC1A1, PPDPF, PDE4A, ERI1, FBXL19, DBP, PPIF, TBX10, DDI2, ZMYND12, KCNN1, CEP43, JOSD2, FASTKD3, TENM3, UAP1, DGKG, SERGEF, MAP1LC3B, GK5, PTCH1,
MATR3, WASHC5, RBBP7, TDG, COA4, STX16, MOGAT1, POLR3H, SOX18, CIPC, ABCA1, RREB1, KCTD14, MRI1, SMG9, PIGF, CYB5R3, KCTD12, SLC7A5, PDE11A, CLEC2L, JMY, CNTN1, RND2, ZHX1-C8orf76,
FDX1, ANXA4, CNTN5, TRIO, SHBG, PRDM12, ISCU, BKGD, RDH14, PTPA, VEGFA, SNAPC4, TTPA, CALR, TMEM271, HES4, WASF1, RIBC2, TRMT2A, VGF, ZNF496, CIAPIN1, C9orf85, ABHD15, NIT2,
ZNF709, IPO11, NR4A3, GPR148, NXPH4, ZNF570, TTC23, NR3C2, SERINC5, TSPAN13, RUFY2, C2orf15, TRIT1, TMBIM1, BRCA2, BHLHA15, RNASE4, GIPC2, INHBB, EMP3, EMD, TAP1, AHI1, FAM241B, GNPDA1,
ISYNA1, ULBP3, DIP2B, ACRBP, SPTAN1, DNAAF6, NFE2, MICAL3, MMP16, PITPNM1, PCGF2, TMEM198, ELK4, S100A2, HACD1, ADAMTSL5, TEX30, EIF2AK4, NCBP3, KCTD20, SGK2, SEPTIN1, KDM3A, GLS2, GLB1,
GSTA4, P4HTM, BCL2L11, PCSK5, EFR3A, TGFB1, AGPAT3, INPP5K, RAPGEF2, XPC, TMEM163, EMX1, DPP6, ILK, PIGZ, HPS1, ZBED11, EFNB3, PCBP1, AP3D1, ACER2, DUSP14, DUSP13B, DYNLT4, IL12B,
OSGIN2, FRMD3, SMIM1, PPP1R12B, PABPC1, G0S2, NRARP, KRTAP12-1, SRSF5, IRS2, NUTF2, JADE1, ACYP2, KCNA7, PAPSS1, DTNBP1, POLR2K, SPRY2, HAUS8, TIMM21, RAB5IF, DCAF16, TAFA3, RGL2, AKAP11,
MYL12B, SLC7A7, PTCHD1, NME4, PCK1, MZT1, DNAI2, KLF10, IL5, VANGL1, ADAM22, CCDC86, TMEM161A, DIAPH1, EME2, SIL1, WDR35, RIC3, GNAZ, APPBP2, SKIL, ZNF584, DBF4B, COMMD3-BMI1, ENKUR,
PPRC1, DHX37, ADCY2, LATS2, CNP, WDR89, IRF1, RCN1, ERGIC1, PCLO, OBI1, GLI3, NWD2, ULK2, ASXL1, CHMP4B, NAGPA, PSMD11, FBXO41, TPPP3, N4BP2, SPIN1, ANKHD1-EIF4EBP3, C2CD2L, PLSCR3,
ATP5PF, DGKE, CCDC127, COBL, CUX2, KIF27, EPHA8, PSMB3, NCAPG2, DRG1, RBM10, IARS1, TICAM2, UGP2, BIRC3, PTPN1, TTC7A, NF1, RAD23A, ATP2B1, DYNLRB2, NR4A2, SLC25A4, DNMT3A, CRABP2,
UHRF2, CD151, TBC1D15, SLX9, PPHLN1, ARL4C, LRRC4, IMPG1, AJUBA, EWSR1, ATXN2L, RASGEF1C, FAR2, HELB, PCNT, PYCR3, NLGN1, SCAMP1, RHOT2, TCF12, SAMD4A, FAM43B, UBE2A, NFXL1, IRF2BP2,
DAAM1, GFRA2, BLTP2, PAFAH2, SLC37A2, ZNF621, CSPG4, ADAM19, UBE2S, RBP7, TLR1, NDUFA10, TMPPE, KLRG1, GOLGA7, CCNG2, DCAF7, HEY1, MPC2, ANKS3, DDX19A, LAMC1, SSBP4, MYL9, MYLK2,
TAF1B, SLC30A6, RALGAPB, ZNF7, ERG28, INKA1, GAA, SUCLA2, DNAJC2, PPP1R3G, LYSMD3, SMLR1, CADM2, RGS17, RASA1, FAABTP, ETV3, RPL5, GSK3A, DSN1, PABPC4, PLK5, ATP5MF-PTCD1, SUPT16H, CTXN1,
TSLIG3C, BOD1, CRLF1, ZNF667, PSPH, HP1BP3, NPR2, B3GNT2, CCDC159, MGAT3, NDUFC2-KCTD14, CRIPAK, SEMA7A, MC1R, PRELID3A, PUS1, HIF1A, ADAMTS17, CNTNAP2, PDIA4, COA8, ZNF234, IRF6, SRXN1, IL6ST,
DGAT1, ZW10, YARS1, ZNF83, SPOUT1, CHAF1B, EIF4G3, CTU2, CNTN4, ZFP62, GGCT, TRIP10, ATF7-NPFF, CEBPG, SHARPIN, SMAD1, TRAJ5, TRIM6-TRIM34, ALKBH8, VTN, NUDT10, CHUK, MBOAT7, EPRS1, LZTS3,
MDH2, SHANK3, NAA16, FBXO33, ZNF497, ACE2, ARMC10, UBFD1, HDAC10, KRAS, CNTNAP1, ANKRD13C-DT, UBE2C, STAM2, MIF4GD, SOCS7, EXOSC9, TLN2, DDX21, HEXIM1, TNFRSF12A, HNRNPA0, CCNT2, SPHK2, TMEM131L,
APEH, PSMD3, TERT, LAMTOR2, NFE2L3, CCDC57, CSNK2B, BEST1, NINL, BRPF3, CSRP2, DRC4, REL, PSMD9, PSMB1, SVIL, TJAP1, GNB4, OPRL1, TRNP1, PANX1, GAR1, AGA, TASOR2, HOATZ,
PRAME, RECQL5, GAL3ST1, XAB2, PROSER2, CHCHD10, GDF15, RPL17-C18orf32, ADGRG3, C21orf91, MRPS15, CFAP276, NPTX2, TMEM38A, FLNB, CLN8, TSLIG1, CYP11A1, ZNF346, CDC45, TRPC4, BOD1L1, ANGPT1, SH3D19, POLR3D,
SLC35F1, MAPK1, LPAR2, PBX2, STK10, PRKCG, ENKD1, OLFM2, GTF2A1, HERC5, IL17RC, TLCD1, SLC71A1, CRACD, CD274, ANKRD29, TLE4, VSNL1, SLC16A10, CYP46A1, GCLM, IGF2BP3, IRX3, VTA1, VSTM2A,
LYSET, NFAT5, MATCAP1, CEBPA, NAP1L2, KDM7A, SLC50A1, SOCS4, PRRT1, LRFN5, LMBR1L, ZKSCAN8, DOP1A, CA2, NAGLU, ALKBH3, SELENOW, RNPS1, C8orf82, CENPS, ENTPD5, TRAM1, SFT2D3, C1orf116, LIPC,
TRMT5, ATP5F1E, ASAH1, PRUNE2, LRR1, PARD6G, SHISA2, SPEF2, MBTD1, KLHL18, TTBK2, AKR1B10, TMEM243, TREX2, ABCC4, TRIM41, KIF22, HLF, PTOV1, ESS2, RNF180, SSH1, RSL1D1, RAVER2, GALR2,
MRPS11, C2CD4A, ZNF615, BAZ2A, PLEKHA3, GSTP1, PRR9, ZNF582, ZCCHC24, WDR43, POLDIP3, OXSM, KAT7, USP37, LEPROTL1, NDRG4, ORAI1, CORO7, PARS2, PHTF1, NID1, PEAK1, CARM1, RNF213, NUP62,
SLTM, SEC63, LSM14B, PRRC2B, CAPNS1, MAP4, HYAL3, NCDN, BMP8B, FAM219A, DUSP5, CENPO, RB1, C3orf80, CCNK, UFSP1, PCYT1A, CREB5, DPH7, NAXE, RESF1, DIPK1B, RAB1A, RPS27, FCHO2,
GLIPR1L2, KCTD8, FAM3A, MIS18BP1, WNK2, RAD23B, KIAA1586, PURA, OLIG3, ECHDC2, CPAP, TUT4, GHITM, OTUB2, CUEDC1, ADAM15, SPTY2D1, ABCB11, ACKR2, TMED1, CCNA1, UQCC6, NETO1, SUSD4, FKBP10,
LAMB2, SHC1, TCF15, PDS5A, FGF3, HMG20B, NIBAN2, ATF7, DELE1, HCST, MAPK3, PDE6H, ICAM5, BBOF1, ZNF536, UBA6, CCPG1, PTMS, FIGN, LSM10, SIDT2, RALBP1, MAP2K2, ASMTL, PRXL2C,
GJA3, PCID2, NEBL, NDUFA7, GRHL1, TUBGCP6, POLE, SLC38A12, EFNB2, CTBP2, ITPRIPL1, PTPN22, CLASP1, GPR158, RANBP10, CCDC191, XRN1, MAPK8IP1, CRELD1, TDRD7, GAN, NDUFAF3, BRI3BP, TMEM82, C10orf67,
KIF1B, SNX25, INTS13, HAPLN1, THOC2, DUSP7, CXCL12, SCAF8, PAPLN, ETFB, RAB20, CSRNP3, KRI1, EEF1G, TTC16, ENTPD6, NPHP4, NOCT, TUBA1B, RTL8A, NUDCD2, APOLD1, PSTPIP2, PDZD8, NKX1-2,
SLC9A6, DNLZ, NXN, WDR93, ALKBH6, LEF1, CFAP96, COX5A, HIBADH, KLHL17, DOCK3, MSL1, UBR2, PLLP, RAB7A, H2BC15, GLIPR2, CCSER2, ZFP90, EMG1, TM7SF2, EEA1, ACTR3, USP51, INTU,
AIG1, TSPAN14, MARK4, SLC35E4, CREB3L4, ELFN2, LLGL1, FAM216A, CEP19, ATF7IP, STAT2, GTF2I, CAPN15, RHCE, PIKFYVE, EML6, PHF3, HECA, CDC42BPA, ZNF142, NFYC, VDAC3, BCL3, AK4, TMEM187,
RPS8, PWWP3A, GLMN, IRX1, THAP11, TBX6, SLC35F2, EIF2AK1, OBSL1, KMT5C, ORMDL1, PATL2, FAM135B, TEAD3, NUBP2, SUPT3H, STARD9, SLC38A6, SLC19A2, RPS6KA4, ETS2, PPP1CA, ZMIZ1, GTPBP8, AAMDC,
BAHD1, MIOS, BTRC, UBE2Z, R3HCC1L, SEC14L5, GABPB2, DISC1, NCK1, H2BC26, NLE1, GAS1, ZNF474, RDH11, UBTD1, PPP1R26, GTF2H4, ERF, DSTN, KHSRP, SPSB2, ESRP2, CNOT3, PPP1CB, SLFN12,
TOX, KIAA1328, ITPKA, SYT17, NRXN2, SFMBT1, HOMER1, DHCR24, SPRED3, PPFIA4, KIT, NOTCH1, ZNF692, RPS19, LRRC58, NRDC, HMMR, CD300LG, MYCL, POLE4, TMEM117, HERC4, TOMM5, PKDCC, CRADD,
SGSM2, AKT2, SLC25A39, BTG3, FN3K, DYNC2I2, TCEANC, CLK4, IFT25, SF3B6, FBXO16, RELCH, C6orf52, MELTF, SPATC1L, BAIAP3, ANKFY1, CHN2, RAB4A, GTPBP6, ZNF367, SAXO1, PLCG1, OXSR1, IRF4,
NSMCE1, ANTXR2, AGAP1, DIP2A, TMEM205, CALCB, DST, SDCBP, TMEM256-PLSCR3, SOS2, MYO7A, COXFA4L2, TNFSF9, RNF34, EPN1, TALDO1, ARID3A, ZNF350, PPIL4, GNL3, DNAJA2, TMEM9B, SFT2D1, TNS2, ZCCHC2,
PITRM1, TCTA, CHCHD6, ASPH, MGST3, FIBCD1, ZNF236, GOLGA2, MCF2L, POU3F1, KYAT3, TMEM70, UVSSA, IL12A, DLGAP5, NPHP3, KCNMB4, MIPEP, THSD8, CBX2, SLC25A32, TCERG1, SLC6A3, RGS9BP, ING5,
MTA2, RNF130, PHF20, ACOXL, NRP2, RABGGTA, IRF2BPL, TMEM60, COX5B, CEP78, PLEKHG4B, TXNRD3, DUSP21, PIP4K2C, NPL, POP7, MTCH1, SLC45A4, KIFC2, KCTD7, TRIP6, ADAMTS14, CROT, LITAFD, ZNF326,
CD40, ARL2, PPP2R5A, ATG5, RBBP4, TXNDC11, ATG9A, HTR5A, BTBD6, ARHGEF39, ABCB6, PRDM4, NCOR2, DLGAP1, RORA, FAM89A, STYK1, MVD, C22orf46P, CNN2, IQGAP2, GYS1, SLX4, GRK4, PIR,
RAI1, ISG15, GADL1, TRIM33, HEATR5A, FOXP4, ZNF785, DTNB, UBA5, FAAH, CREB1, MAS1L, KRTDAP, SNAI3, ZGRF1, FBXW5, BHLHE41, LRP8, PRKCE, SP5, MAZ, C1QTNF6, HHIP, PKN1, EBF2,
ERBIN, PLPP4, SMIM39, CYB5A, DHRS3, SLC27A5, PTGFRN, MTDH, COL4A1, SCAF1, AZI2, MRM1, SLC41A2, SYN2, TRAPPC10, MRPL3, CIRBP, ADAM17, CCDC61, PLEKHO2, GRIN3B, PCDH8, UFD1, PBX3, CBLL1,
CHD1, STK3, SGTB, HINFP, LTAP1, ANKHD1, OR2AG2, AUTS2, ACADL, RBX1, POLA2, FANCB, PTK2B, CRACDL, ARAP1, ZNF816, BTBD10, YTHDF1, ZNF677, HSP90B1, PSMG2, C11orf71, ZFP91-CNTF, CELSR3, SRPK1,
HK2, NOL7, CETN3, EIF4EBP1, TTC3, WDR73, RHOBTB3, MIPOL1, TMEM50B, IDH1, RILPL2, KGD4, SPTLC2, ITGA9, AFDN, CCDC163, SLC2A6, TAC1, USP30, DYSF, PTPDC1, ING2, ADAMTSL4, TBCB, TCP11L1,
TSHZ1, THAP7, TBX3, ZDHHC2, CAMK1D, ANO5, APBA1, ZNF445, HMGB1, ARHGEF3, TMEM97, SLC7A11, RCSD1, NKIRAS1, CHST6, PAX2, ID1, SPHK1, GDPD3, BABAM1, VSIG10, TEX19, AQP6, C1RL, ZNF57,
RASL11B, MCCC2, ZBTB21, AKAP1, TRBV14, AGL, ZFTRAF1, KCNK5, SLC25A6, UAP1L1, NANOS3, CBFB, APOM, UBXN4, NAA30, TEAD1, ZNF75A, LIMS1, DTL, USP12, KCNG3, ERAP1, C19orf73, PTPN4, P3H1,
LIAT1, CRHR1, PDE1B, CLK1, CASP6, POGLUT2, PUM1, MIX23, IDUA, SP4, RBM24, CTDSP2, MRPL58, NMUR1, CORO2B, HSPBAP1, LRRK1, CCND1, ATG10, KCNAB3, CCDC6, PRKCQ, DENR, ABTB3, MAPK14,
MPV17L2, ENDOG, POLB, AIFM2, TMEM45A, SQLE, IBTK, CYB561D1, TEX9, HEBP2, SSNA1, FAM13A, STAC, CRISPLD1, ABHD14A-ACY1, AP3B1, ATP5F1D, TMIE, MSI1, SMIM30, WDR45B, GOLM2, USP27X, SYNGAP1, XKR4,
DCTN4, LDB1, GSR, GLIPR1, MOB3B, LDHAL6A, MPHOSPH6, MTMR7, JKAMP, OCIAD2, DDX25, LYSMD1, TRIB2, HAUS3, PARD3, PPOX, CYB5D1, PPIG, GBP6, ITGB1BP1, TRBJ2-7, ANO4, RHBDF1, PDCD11, SLC35F3,
GATD1, RAB29, ANKUB1, ARFGAP2, EPB41L2, ACTR10, ACTN3, KMT2A, PDCD2, GOLGA5, LOC645967, ANKRA2, TACC3, DDX18, NES, ARRDC4, IGF2BP2, CATIP, POFUT4, NPAS2, GANC, GMIP, GLRA1, RPS10, PCDH1,
ARFRP1, EP300, COQ3, ZC3H18, DPYSL3, SH3BGRL2, SH2D5, XPNPEP1, SYNCRIP, TUFM, SH2D7, ELAVL2, RPRM, CARHSP1, POLH, BLTP3A, OGA, UBAP2, MRPL40, TMX3, LRRC75B, KCNS2, CEBPB, NEIL3, RHPN2,
TMEM259, RNF217, MYLK, MED16, SIRT1, PTGES, EIF5, SLC16A5, ZC3H10, PLCD1, TRAPPC12, NDUFA12, CLINT1, MICALL1, FICD, RPL23A, PATZ1, BHLHA9, SNTG1, SNAPC5, HTT, PLPBP, SLC25A37, HMG20A, TLE3,
ATG4C, FTH1, CNOT4, MIDN, SPEG, HPS6, TSPAN3, DYNLL1, ATP8A1, ENOPH1, IFI27L1, TPM2, FIP1L1, PRICKLE3, B3GLCT, SLC25A29, OAS3, AKAP8, GLUD1, UBE2R2, NUDT7, FIBP, SMIM13, MED28, SRCIN1,
ABCD3, IL1R1, MEX3A, ATP7B, UQCR11, AFG3L2, PTGR1, WDR87, TRAP1, GFER, POM121, VPS13D, MRPL42, SETD7, CDIP1, CITED2, TUBB2A, BARD1, KCNK12, COMTD1, GGNBP2, ARMH3, MSANTD4, CYFIP1, C3orf52,
ID4, ZSCAN32, ZNF843, PET100, RAC3, PLIN3, WTIP, AKAP13, DYNLT2B, RBM27, HSD11B1L, TBCD, EIF2B4, MCM3AP, COL25A1, RPL12, NUDT15, BNIP3L, SGF29, CPSF3, VCPIP1, GZF1, ANKRD23, E2F5, CLYBL,
DBNDD1, KMT2E, EPS15L1, PBRM1, NOP53, ZNF613, EFHB, TMEM256, APMAP, ZNF526, DUS1L, NIFK, DVL2, ABI2, TRNAU1AP, PLD6, TMEM59L, DPH6, ENAH, DNAAF8, SLC35G4, TTF2, LRP1, SATB2, NFKBID,
SULF2, ULBP1, ZNF442, ADAP2, ST3GAL1, SMAD6, HOOK1, SKA2, HAX1, LSS, KREMEN2, IGHMBP2, PYGL, AFTPH, TMEM181, STUB1, H2BC11, NEDD4L, RAD9A, SDHA, YPEL2, WNT11
